decreased motor nerve conduction velocity
Homo sapiens, Harmonizome dataset HPO Gene-Disease Associations

A type of decreased nerve conduction velocity that affects the motor neuron. (Human Phenotype Ontology, HP_0003431)

Link: http://compbio.charite.de/hpoweb/showterm?id=HP:0003431
Set type: phenotype
Association: gene-phenotype associations by mapping disease genes to disease phenotypes
Measurement: association by data aggregation

Genes (30):
- AARS1 (alanyl-tRNA synthetase 1)
- ATXN1 (ataxin 1)
- CCT5 (chaperonin containing TCP1 subunit 5)
- CTDP1 (CTD phosphatase 1)
- DCAF8 (DDB1 and CUL4 associated factor 8)
- DYNC1H1 (dynein cytoplasmic 1 heavy chain 1)
- EGR2 (early growth response 2)
- FGD4 (FYVE, RhoGEF and PH domain containing 4)
- GDAP1 (ganglioside induced differentiation associated protein 1)
- GJB1 (gap junction protein beta 1)
- GJC2 (gap junction protein gamma 2)
- HK1 (hexokinase 1)
- HSPB1 (heat shock protein family B (small) member 1)
- HYCC1 (hyccin PI4KA lipid kinase complex subunit 1)
- KIF1B (kinesin family member 1B)
- LITAF (lipopolysaccharide induced TNF factor)
- LMNA (lamin A/C)
- MED25 (mediator complex subunit 25)
- MFN2 (mitofusin 2)
- MPZ (myelin protein zero)
- MTMR2 (myotubularin related protein 2)
- NALCN (sodium leak channel, non-selective)
- NEFL (neurofilament light chain)
- PMP22 (peripheral myelin protein 22)
- PRX (periaxin)
- RAB7A (RAB7A, member RAS oncogene family)
- SBF2 (SET binding factor 2)
- SETX (senataxin)
- SH3TC2 (SH3 domain and tetratricopeptide repeats 2)
- SLC12A6 (solute carrier family 12 member 6)
